Curated Gene Ontology annotations of one organism
Evidence codes: EXP inferred from experiment; ISS sequence or structural similarity; NAS non-traceable author statement

extracellular region (cellular component, GO:0005576)
- nipA (Virulence factor nipA): located in, NAS PMID:38987250; located in, EXP PMID:40853931
- cyrA (Virulence factor cyrA): located in, EXP PMID:34735554
- trsA (Lytic polysaccharide monooxygenase trsA): located in, EXP PMID:40853931

mitochondrial outer membrane (cellular component, GO:0005741)
- gasA (Guanine nucleotide binding protein alpha subunit A): located in, EXP PMID:38877225
- gprC (G protein-coupled receptor C): located in, EXP PMID:38877225

nucleus (cellular component, GO:0005634)
- laeA (Protein-methionine methyltransferase laeA): located in, ISS

plasma membrane (cellular component, GO:0005886)
- gasA: located in, EXP PMID:38877225
- gprC: located in, EXP PMID:38877225

Organism: Arthrobotrys flagrans
